Galidictis fasciata: curated Gene Ontology annotations
Source: UniProt-GOA
Evidence codes: ISS sequence or structural similarity

mitochondrial inner membrane (cellular component, GO:0005743)
- MT-CYB (Cytochrome b): located in, ISS
